neutrophil degranulation
Sus scrofa, Gene Ontology annotations

The regulated exocytosis of secretory granules containing preformed mediators such as proteases, lipases, and inflammatory mediators by a neutrophil.

Identifier: GO:0043312
Synonyms: neutrophil granule exocytosis
Parent terms: is a leukocyte degranulation; part of neutrophil activation involved in immune response; part of neutrophil mediated immunity
Aspect: biological process
Evidence codes: IEA electronic annotation

Genes annotated directly (3):
- STXBP2 (syntaxin binding protein 2): involved in, IEA
- STXBP3 (syntaxin binding protein 3): involved in, IEA
- VAMP7 (vesicle associated membrane protein 7): involved in, IEA
